GO term: rDNA heterochromatin formation
Species: Sus scrofa
Database: Gene Ontology annotations
Description: The formation of heterochromatin at ribosomal DNA, characterized by the modified histone H3K9me3.
Identifier: GO:0000183
Synonyms: rDNA heterochromatin assembly
Parent terms: is a facultative heterochromatin formation; part of nucleolar chromatin organization
Aspect: biological process
Evidence codes: IBA biological aspect of ancestor; IEA electronic annotation

Genes annotated directly (4):
- BEND3 (BEN domain containing 3): involved in, IEA; IBA
- RRP8 (ribosomal RNA processing 8): involved in, IBA; IEA
- SIRT2 (sirtuin 2): involved in, IBA
- SMARCA5 (SWI/SNF related, matrix associated, actin dependent regulator of chromatin, subfamily a, member 5): involved in, IEA
